Fiz1 (Flt3 interacting zinc finger protein 1)
Mus musculus, DoRothEA, low-confidence levels D and E

Confidence scale: A (highest, curated) to E (lowest, predicted from motifs or co-expression)

Confidence E, negative mode of regulation (716):
Trir, Cops6, Uck1, Tmub2, Rcc1l, Gpaa1, Rbm15b, Aurkaip1, Trmt61a, Gps1, Sirt2, Ints15, Ubqln4, Zfp213, Mbd3, Spag7, Zfp512b, Nsun5, Kptn, Fadd, Fem1al, Wdr83os, Smpd2, Esrra, Tbc1d13,
Ap4m1, Armc6, Xkr8, Wdr83, Ghdc, Bloc1s3, Agpat3, Dgcr8, Med18, Gpatch3, Isoc2a, Sprn, Entr1, Mon1a, Tor2a, Mars1, Tmub1, Imp3, Tmem39b, Borcs6, Use1, Usp19, Pin1rt1, Zfp219, Snx11,
Ubl7, Thtpa, Gemin7, Mus81, Dolk, Ing5, Ptdss2, Picalm, Maea, Banf1, Tmem79, Ndufa3, Rexo4, Adissp, Miip, Abcb8, Zfp764l1, Apex2, Zfp672, Tex264, Ndufv3, Ints1, Mien1, Zfp414, Nacc1,
Get3, Usf2, Mrps17, Psmd9, Cyb561d2, Pard6a, Thop1, Sphk2, Lrwd1, Supt5, Psmg3, Sh2b1, Fbxw5, Tbc1d10b, Abhd8, Tpra1, Urgcp, Nr2f6, Pet100, Adprs, Gipc1, Pmvk, Ttll12, Dmac2, Hdhd3,
E2f4, Irf4, Tfpt, Cox10, Mrpl20, Mzf1, Abt1, Zfp787, Wdr18, Taok2, Tbcc, L3mbtl2, Wdr13, Tsfm, Dbnl, Fastk, Spata2, Anapc7, Bcl7b, Arhgef11, Ppp1r16a, Slc27a4, Ncdn, Zfp865, Elof1,
Slc27a5, Coq9, Kif1c, Nfyc, Cyp20a1, R3hcc1, Acad9, Zc3h18, Smg5, Eef1d, Naif1, Clptm1, Eefsec, Dohh, Maf1, Nkiras2, Stub1, Klc2, Scaf1, Maz, Dnajc30, Ctu2, Mllt1, Zbtb7a, Hdhd5,
Ptpn18, Tradd, Mepce, Snapc2, Zscan22, Ppp6r2, Wrap53, Irgq, Vps72, Krtcap2, BC003965, Smug1, Mrps26, Fibp, Slc38a10, Plxna1, Tmem186, Tarbp2, Coasy, Sox12, Stk16, Zfp408, Chrna10, Ccdc61, Mtor,
Chmp7, Sdf2, Tssc4, Ucp3, Tigd5, Mgat4b, Tonsl, Ube2l3, Cdk2ap2, Zglp1, Slc61a1, Sdhaf2, Thap11, Cops7a, Zfp579, Oxld1, Zfp637, Rmnd5b, Zfp41, Rangrf, Tmem216, Poldip3, Prdm11, Agpat1, Lrrc14,
Aar2, Them6, Taf6, Mtg2, Mvb12a, Mcrip2, Tle5, Tpgs1, Smyd5, Ddx56, Spout1, Sugp1, Fbxl6, Wiz, Plekhj1, Nubp2, Trim28, Hgh1, Lime1, Coro1b, Nf2, Ctbp1, Kctd15, Nagpa, Fam98c,
B4galt7, Def8, Pygo2, Bcs1l, Bap1, Bscl2, Rpp38, E4f1, Zswim7, Glyr1, B3galt6, Nudt16l1, Rbm10, Rhbdd3, Pqbp1, Evi5l, Klhl22, Xtbd1, Elmod3, Brpf1, Zfp580, Mrpl52, Ric8a, Pfdn6, Gmppb,
Zfat, Fbxl8, Armc5, Dhx34, Map3k10, Eif6, Fdx2, Mrpl58, Actl10, Deaf1, Tjap1, Fam234a, Mul1, Paf1, Slc5a6, Mrpl11, Fzd8, Rabif, Rpusd3, B3gat3, Mrps7, Tmem201, Mrps34, Zbtb17, Ubtf,
Zfp768, Ndufb10, Gatd1, Lrfn3, Ube2m, Zdhhc8, Ap5s1, Commd5, Timeless, Pomgnt1, Mettl13, Fam32a, Pycr2, Zfp341, Cacfd1, Gpr137, Pigq, Rpusd1, Rita1, Zfp771, Cnot11, Ccdc106, U2af2, Slc52a2, Dnal4,
Cad, Ccnq, Mpdu1, Surf6, Polr2l, Med19, Coq8b, Uqcr11, Trub2, Spata33, Pias4, Rcc1, Pcgf1, Aup1, Slc25a11, Ccdc71, Pnpla6, Mrpl51, Apba3, Entrep3, Snf8, Rnf25, Clta, Flad1, Nol12,
Tbcb, Dpm2, Sgta, Ruvbl2, Tada3, Arfrp1, Jmjd8, Anks6, Farsa, Ppp1r3f, Rps19bp1, Zfp319, Keap1, Snap47, Mblac1, Prrc2a, Zbtb22, Hspbp1, Zfp282, Ppil1, Jmjd4, Rpp21, Rer1, Tmem150a, Faap100,
Pusl1, Eral1, Atxn7l3, Atad3a, Uqcc2, Mrpl57, Inka2, Trmt1, Sipa1l3, Smarcd1, Slc39a3, 2210016L21Rik, Ube2j2, Mrpl53, Cramp1, Thoc6, Zc3hc1, Arid1a, Hps1, Nop10, Arfgap2, Grwd1, Idh3b, Stk25, Gas2l1,
Ccdc137, Zfp553, Mark2, Fkbp2, Dda1, Sharpin, Cyb561d1, Preb, Ddx49, Trim41, Timm22, Ppp6r1, Micos13, Scamp3, Lsm7, Hnrnpul2, Spsb2, Dpp9, Trappc14, Antkmt, Mettl2, Nubp1, Sac3d1, Lrrc41, Ftsj3,
Shkbp1, Psmd13, Dxo, Cep89, Mrpl27, Elp6, Senp3, Irf2bp1, Raver1, Mob3a, Tcta, Ssu72, Mcrs1, Tmem208, Rnpepl1, Bag6, Chmp1a, Ctu1, Ppp4c, Opa3, Zc3h4, Dgkq, Cyb561a3, Scnm1, Pgp,
Zfp316, Ssna1, D8Ertd738e, Pus1, Ahsa1, Lztr1, Repin1, Polr2e, Slc66a1, Actl6a, Rxra, Tbl3, Abcf3, Ptcd1, Zbtb40, Adat3, Edc3, Zmat5, Zfp668, Txn2, Nmt1, Zfp653, Spryd3, Spaca6, Zfy2,
Spr, Tmx2, Zfp691, Tcof1, Lypla2, Golga3, Mob3c, Szrd1, Zfp524, Lage3, Abracl, Ints5, Ciz1, Tmem147, Ccdc142, Med11, Chtf8, Zbtb3, Wdr24, Neurl4, Gtf3c5, Nup62, Ece2, Scyl1, Fbxl15,
Akt1s1, Nosip, Tspan17, Dnaaf5, Fbrs, Dtymk, B9d2, Aspscr1, Gpn2, Cd2bp2, Hcfc1, Ptpn23, Scap, Scamp4, Yju2, Josd2, Zfp628, Anks3, Slc33a2, Cdk5, Med24, Rnaseh2c, Pop4, Tnk1, Clba1,
Rabl6, Rnf167, Smarcb1, Ogfod3, Tmem250, Pcnx3, Rabggta, Rpp25l, Prpf31, Ppp1ca, Vma12, Cenpb, Polr3h, Aldh16a1, Ppp1r11, Abhd17a, Tusc2, Mlst8, Tmem203, Ufsp1, 2310022A10Rik, Pef1, Wdr5, Babam1, Ykt6,
Psmc5, Nle1, Rpp40, Stk11ip, Dolpp1, Cdip1, Tsr3, Slc38a12, Bola1, Micall1, Megf8, Nprl3, Cant1, Mrpl28, Adck5, Stoml1, Metrn, Usp5, Stip1, Scamp2, Ctdnep1, Zswim1, Nrl, Ankrd54, 2310011J03Rik,
Txnl4a, Snrpc, Ndufaf8, Riox1, Dnajb2, Zmym2, Slc25a39, Slc12a9, Ipo13, Inpp5e, Dennd4b, Ube2q1, Ccdc124, Coa3, Cyhr1, Slc38a7, Upf1, Eif4e2, Zfp786, Pspn, Fam89b, Gadd45gip1, Pomt2, Rbm4b, Snx17,
Prr14, Chchd5, Tmem222, Riok3, Tollip, Ncoa5, Liat1, Alg12, Plekhn1, Chchd1, Rpap1, Lcmt2, Ndufb2, Jtb, Txlna, Men1, Tmem223, Surf2, Phf23, AI837181, Rfx1, Slc35a4, Tmem161a, Prcc, Sf3b4,
Tmem101, Ecsit, Zc3h10, Nomo1, Klhl35, Mcat, Timm13, Pin1, Gtpbp6, Tbc1d17, Cnppd1, P3h4, Elp5, Rabep2, Alg3, Cct3, Taco1, Fem1a, Pomgnt2, Zfp444, Atp13a2, Trappc3, Tprn, Tex261, Ranbp3,
Slc4a2, Sdf4, Cln6, Ring1, Taf6l, Tmed1, Araf, Zfp777, Nabp2, Zfp688, Usp21, Pole4, Zswim3, Zdhhc16, Fem1c, Scrib, Gemin6, Zfp646, Brd2, Zfp784, Saysd1, Btbd2, Tmem129, Maneal, Vac14,
Extl3, Ccdc97, Naxe, Krabd3, Ptpa, Srrt, Tepsin, Jagn1, Hmbs, Chmp6, Fam174c, Zbed4, Fkrp, Rps6ka4, Trim65, Mrpl4, Kctd21, Ndufa8, Zfp202, Znhit2, Atxn7l2, Polr3k, Zfp764, Cog4, Sirt7,
Toe1, Ydjc, Srcap, Zbtb45, Ip6k1, Snrnp35, Zfy1, Ccdc22, Sgf29, Rfxank, Apeh, C030006K11Rik, Ctns, Lrrc47, Adck1, Isoc2b, Pskh1, Jrk, Csk, Asb6, Ppp1r37, Slc35c1, Timm50, Pop5, Rnf220,
Cactin, Sh3bp5l, Lamtor1, Zfp574, Crtc1, Fbxl19, Gsk3a, Rab11b, Gmeb1, Map2k2, 1700123O20Rik, Pold1, Tesk1, Ypel2, Brms1, Nelfb
